# Dutasteride

Organism: Homo sapiens
Source: Harmonizome dataset HMDB Metabolites of Enzymes
Set type: metabolite
Association: protein-metabolite associations by manual literature curation
Measurement: association by literature curation

Finasteride in which the tert-butyl group is replaced by a 2,5-bis(trifluoromethyl)phenyl group. A synthetic 4-azasteroid, dutasteride is a selective inhibitor of both the type 1 and type 2 isoforms of steroid 5alpha-reductase, an intracellular enzyme that converts testosterone to 5alpha-dihydrotestosterone. Dutasteride is used for the treatment of symptomatic benign prostatic hyperplasia in men with an enlarged prostate gland. (Chemical Entities of Biological Interest Ontology, CHEBI_521033)

Genes (4):
CYP3A4, CYP3A5, SRD5A1, SRD5A2

Link: http://www.hmdb.ca/metabolites/HMDB15258
